Organism: Caenorhabditis elegans
Source: Gene Ontology annotations
Aspect: biological process
Evidence codes: IDA direct assay; IMP mutant phenotype

Genes annotated directly (1):
- tom-1 (Lethal giant larvae homologue 2 domain-containing protein;V-SNARE coiled-coil homology domain-containing protein): involved in, IDA PMID:16880125; IDA (occurs in neuromuscular junction) PMID:16880125; IMP PMID:16880125; IMP (occurs in neuromuscular junction) PMID:16880125; 2 more

GO term: regulation of synaptic vesicle priming
Any process that modulates the frequency, rate or extent of synaptic vesicle priming. Synaptic vesicle priming is the formation of SNARE-containing complexes, bringing synaptic vesicle membrane and plasma membranes into close proximity and thereby facilitating membrane fusion.
Identifier: GO:0010807
Parent terms: is a regulation of protein-containing complex assembly
Regulates: regulates synaptic vesicle priming
